# cortical actin cytoskeleton organization

Organism: Mus musculus
Source: Gene Ontology annotations
Aspect: biological process
Evidence codes: IBA biological aspect of ancestor; IDA direct assay; IEA electronic annotation; IMP mutant phenotype; ISO sequence orthology; ISS sequence or structural similarity

A process that is carried out at the cellular level which results in the assembly, arrangement of constituent parts, or disassembly of actin-based cytoskeletal structures in the cell cortex, i.e. just beneath the plasma membrane.

Genes annotated directly (15):
- Akap11 (A kinase anchor protein 11): acts upstream of or within, IMP (occurs in inner medullary collecting duct) PMID:27402760
- Arf6 (ARF GTPase 6): involved in, IEA; ISO
- Asb7 (ankyrin repeat and SOCS box-containing 7): acts upstream of or within, IMP PMID:33251222
- Calr (calreticulin): acts upstream of or within, IDA (occurs in egg cell) PMID:15136153
- Cavin3 (caveolae associated 3): acts upstream of or within, IMP PMID:24069528
- Dlg1 (discs large MAGUK scaffold protein 1): involved in, ISS; IEA; ISO
- Ehd2 (EH-domain containing 2): acts upstream of or within, IDA PMID:15247266
- Kcnc3 (potassium voltage gated channel, Shaw-related subfamily, member 3): involved in, ISS; ISO
- Llgl1 (LLGL1 scribble cell polarity complex component): involved in, IBA; ISO
- Misp (mitotic spindle positioning): involved in, ISS; IEA; ISO
- Nckap1l (NCK associated protein 1 like): involved in, IMP PMID:23424621; IBA; IEA; ISO
- Plek (pleckstrin): involved in, IEA; ISO
- Rab13 (RAB13, member RAS oncogene family): involved in, ISS; ISO
- Rhoq (ras homolog family member Q): involved in, IMP PMID:11821390; IBA; IEA; ISO
- Tln1 (talin 1): acts upstream of or within, IMP PMID:12867986

Genes annotated directly: involved in, ISO (4):
- Fmnl1 (formin-like 1)
- Fmnl2 (formin-like 2)
- Cdk5 (cyclin dependent kinase 5)
- Strip1 (striatin interacting protein 1)

Genes annotated directly: involved in, IEA (4):
Epb41, Epb41l1, Epb41l2, Epb41l3

Genes annotated directly: involved in, IBA (6):
- Arpc1a (actin related protein 2/3 complex, subunit 1A)
- Arpc1b (actin related protein 2/3 complex, subunit 1B)
- Llgl2 (LLGL2 scribble cell polarity complex component)
- Nckap1 (NCK-associated protein 1)
- Rock1 (Rho-associated coiled-coil containing protein kinase 1)
- Rock2 (Rho-associated coiled-coil containing protein kinase 2)

Further genes annotated to more specific terms (16):
Actr3b Pdcd6ip Pls1 Iqgap3 Actr3 Coro1c Plec Arpc2 Vil1 Anln Iqgap2 Iqgap1 Gulp1 Rtkn Racgap1 Ezr

Identifier: GO:0030866
Synonyms: actin cortex stabilization; cortical actin cytoskeleton organisation; cortical actin cytoskeleton stabilization
Parent terms: is a actin cytoskeleton organization; is a cortical cytoskeleton organization
Child terms with annotated genes: actin cortical patch assembly (1); actin cortical patch organization (4); actomyosin contractile ring organization (9); terminal web assembly (3)
